# MP_FUSION_OF_GLOSSOPHARYNGEAL_AND_VAGUS_NERVE

Organism: Mus musculus
Source: MSigDB 2026.2.Mm, Mammalian Phenotype Ontology

union of the ninth and tenth cranial nerves into a single structure

Members (11):
Aldh1a2, Chd7, Egr2, Fbln1, Gbx2, Hoxa1, Hoxa3, Hoxb3, Lmo4, Nkx2-9, Tbx1

Exact source: MP:0004568
